endocardial cushion development
Danio rerio, Gene Ontology annotations

The progression of a cardiac cushion over time, from its initial formation to the mature structure. The endocardial cushion is a specialized region of mesenchymal cells that will give rise to the heart septa and valves.

Identifier: GO:0003197
Parent terms: is a mesenchyme development; part of heart development
Child terms with annotated genes: endocardial cushion morphogenesis (4); endocardial cushion cell differentiation (1)
Aspect: biological process
Evidence codes: IMP mutant phenotype

Genes annotated directly (1):
- cemip2 (cell migration inducing hyaluronidase 2): acts upstream of or within, IMP PMID:21896629

Further genes annotated to more specific terms (5):
apc, klf2a, mmd, prkd2, vcana
